negative regulation of type II interferon-mediated signaling pathway
Homo sapiens, Gene Ontology annotations

Any process that decreases the rate, frequency or extent of an interferon-gamma-mediated signaling pathway.

Identifier: GO:0060336
Synonyms: negative regulation of immune interferon-mediated signaling pathway; negative regulation of interferon-gamma-mediated signalling pathway
Parent terms: is a negative regulation of cytokine-mediated signaling pathway; is a negative regulation of response to type II interferon; is a regulation of type II interferon-mediated signaling pathway
Regulates: negatively regulates type II interferon-mediated signaling pathway
Aspect: biological process
Evidence codes: IBA biological aspect of ancestor; IDA direct assay; IEA electronic annotation; IMP mutant phenotype; ISS sequence or structural similarity; NAS non-traceable author statement

Genes annotated directly (8):
- OTOP1 (otopetrin 1): involved in, ISS; IEA
- ARG1 (arginase 1): involved in, IMP PMID:16709924
- NR1H3 (nuclear receptor subfamily 1 group H member 3): involved in, NAS PMID:21268089
- NR1H2 (nuclear receptor subfamily 1 group H member 2): involved in, NAS PMID:21268089
- PTPN2 (protein tyrosine phosphatase non-receptor type 2): involved in, IMP PMID:12138178; ISS
- PPARG (peroxisome proliferator activated receptor gamma): involved in, IMP PMID:21268089
- DNAJA3 (DnaJ heat shock protein family (Hsp40) member A3): involved in, IDA PMID:11679576
- PARP14 (poly(ADP-ribose) polymerase family member 14): involved in, IMP PMID:27796300; IBA; IEA

Shown not to apply (1):
- PTPN2 : involved in, IDA PMID:12138178
